Organism: Aspergillus nidulans FGSC A4
Source: Gene Ontology annotations
Aspect: molecular function
Evidence codes: IEA electronic annotation; IGI genetic interaction

Genes annotated directly (3):
- ANIA_01965: enables, IEA | contributes to, IGI with AspGD:ASPL0000004152, AspGD:ASPL0000038744 PMID:22994198
- ANIA_03169: enables, IEA | contributes to, IGI with AspGD:ASPL0000004152, AspGD:ASPL0000044168 PMID:22994198
- ANIA_06711: enables, IEA | contributes to, IGI with AspGD:ASPL0000038744, AspGD:ASPL0000044168 PMID:22994198; IEA

GO term: ribose phosphate diphosphokinase activity
Catalysis of the reaction: D-ribose 5-phosphate + ATP = 5-phospho-alpha-D-ribose 1-diphosphate + AMP + 2 H+.
Identifier: GO:0004749
Synonyms: ribose-phosphate pyrophosphokinase activity
Parent terms: is a diphosphotransferase activity
